Relations of Homo sapiens NCAPD3 in MSigDB transcription factor motif sets, through Pathway Commons

NCAPD3 has its expression controlled by GTF3A; NRF1; SP1; SPZ1; TCF3; ZBTB14.